NONHSAG017375
Homo sapiens, miEAA, NPInter mature

microRNAs (3):
hsa-miR-1224-3p, hsa-miR-154-3p, hsa-miR-382-5p
